Organism: Mus musculus
Source: miEAA, GO Annotations mature

microRNAs (1):
mmu-miR-142a-3p

microRNA set: response to lipopolysaccharide (GO:0032496)
